GO term: receptor-mediated virion attachment to host cell
Species: Macaca mulatta
Database: Gene Ontology annotations
Description: The process by which a virion attaches to a host cell by binding to a receptor on the host cell surface.
Identifier: GO:0046813
Synonyms: virion attachment, binding of host cell surface receptor
Parent terms: is a virion attachment to host cell
Child terms with annotated genes: entry receptor-mediated virion attachment to host cell (2)
Aspect: biological process
Evidence codes: IEA electronic annotation; ISS sequence or structural similarity

Genes annotated directly (4):
- ACE2 (angiotensin converting enzyme 2): involved in, IEA
- GAS6 (growth arrest specific 6): involved in, IEA; ISS
- ICAM1 (intercellular adhesion molecule 1): involved in, IEA
- LRRC15 (leucine rich repeat containing 15): involved in, IEA

Further genes annotated to more specific terms (1):
- TMPRSS2 (transmembrane serine protease 2)
